Organism: Homo sapiens
Source: miEAA, NPInter mature

microRNAs (7):
hsa-miR-532-3p hsa-miR-296-3p hsa-miR-106a-3p hsa-miR-519d-3p hsa-miR-488-3p hsa-miR-217-5p hsa-miR-31-5p

microRNA set: CYP4F32P
